TBP-class protein binding
Gallus gallus, Gene Ontology annotations

Binding to a member of the class of TATA-binding proteins (TBP), including any of the TBP-related factors (TRFs).

Identifier: GO:0017025
Parent terms: is a general transcription initiation factor binding
Aspect: molecular function
Evidence codes: IBA biological aspect of ancestor; IEA electronic annotation

Genes annotated directly (3):
- BRF2 (BRF2 RNA polymerase III transcription initiation factor subunit): enables, IBA
- DR1 (down-regulator of transcription 1): enables, IBA; IEA
- TAF1 (TATA-box binding protein associated factor 1): enables, IEA; IBA

Genes annotated directly: enables, IEA (9):
GTF2B AHR1A NR3C1 THRA BRF1 YEATS2 CAND2 ESR1 BTAF1
